# Mucosa-associated invariant T (MAIT) cell, Kidney

Organism: Homo sapiens
Source: CellMarker 2.0
Tissue: Kidney
Condition: normal

Marker genes (4):
- ITGAE (integrin subunit alpha E): reported as CD103; experiment (PMID 31186283)
- CD3: experiment (PMID 31186283)
- CD69 (CD69 molecule): experiment (PMID 31186283)
- KLRB1 (killer cell lectin like receptor B1): reported as CD161; experiment (PMID 31186283)

Cell Ontology: CL:0000940
Papers: Human Tissue-Resident Mucosal-Associated Invariant T (MAIT) Cells in Renal Fibrosis and CKD. Journal of the American Society of Nephrology : JASN 2019 (PMID 31186283)
